UFD1-NPL4 complex
Homo sapiens, Gene Ontology annotations

A dimeric protein complex that contains the co-factors for the ATPase VCP/p97 (Cdc48p in budding yeast). In mammals, this complex consists of UFD1L (UFD1) and NPLOC4 (NPL4). In budding yeast, the complex is a dimer of Ufd1p and Npl4p.

Identifier: GO:0036501
Synonyms: Npl4p-Ufd1p complex; Ufd1-Npl4 binary complex; Ufd1-Npl4 cofactor complex; Ufd1/Npl4 complex; UFD1L-NPLOC4 complex
Parent terms: is a protein-containing complex; part of cytoplasm
Aspect: cellular component
Evidence codes: IEA electronic annotation; IPI physical interaction

Genes annotated directly (2):
- UFD1 (ubiquitin recognition factor in ER associated degradation 1): part of, IPI with NPLOC4 PMID:11574150; IEA
- NPLOC4 (NPL4 homolog, ubiquitin recognition factor): part of, IPI with UFD1 PMID:11574150; IEA
